Organism: Rattus norvegicus
Source: miRDB v6.0
Method: targets predicted by MirTarget, scored from 50 to 100; a score above 80 is most likely real

Predicted targets, score 80 to 90 (8):
Calcb, Csmd1, Eif2ak1, Gpn2, Grm3, Slc26a1, Socs6, Strn3

Predicted targets, score 90 to 100 (3):
- Itm2a (integral membrane protein 2A)
- Gsdma (gasdermin A)
- Maco1 (macoilin 1)

microRNA: rno-miR-296-3p
